Organism: Caenorhabditis elegans
Source: Gene Ontology annotations
Aspect: biological process
Evidence codes: IMP mutant phenotype

Genes annotated directly (1):
- dao-5 (Nucleolar protein dao-5): involved in, IMP PMID:24722283

Further genes annotated to more specific terms (14):
F23H11.2, rpac-19, rpac-40, rpb-10, rpb-12, rpb-5, rpb-6, rpb-8, rpoa-1, rpoa-12, rpoa-2, rpoa-49, tftc-1, tftc-5

GO term: rRNA transcription
The synthesis of ribosomal RNA (rRNA), any RNA that forms part of the ribosomal structure, from a DNA template.
Identifier: GO:0009303
Parent terms: is a DNA-templated transcription; is a rRNA metabolic process
Child terms with annotated genes: nucleolar large rRNA transcription by RNA polymerase I (13); 5S class rRNA transcription by RNA polymerase III (2)
